synaptic vesicle localization (GO:0097479)
Drosophila melanogaster, FlyEnrichr library GO Biological Process GeneRIF Predicted zscore

Set type: genes predicted for the term from their co-expression with genes already linked to it

Genes (65):
AGO1, alpha-Spec, Als2, AP-1gamma, Apc, aPKC, bchs, beta-Spec, Cadps, CaMKII, CASK, CG3632, chn, Cirl, Cow, Dab, Dhc64C, DIP2, disp, Dys, Eph, ewg, Fak, futsch, gig,
Hcs, inaE, Itpr, Kap3, Kdm2, Khc-73, Klp68D, kug, lap, Lar, Lrrk, Mctp, mle, Nf1, Nrx-1, Nrx-IV, par-1, Pcf11, Pkn, PlexA, PlexB, Rbcn-3A, rhea, RhoGAPp190, SCAR,
Shal, shi, Sik3, Sos, Syn, Synj, Tnks, trio, tud, unc-104, unc-13, Vha100-1, wit, wnd, wrd
